Organism: Gallus gallus
Source: Gene Ontology annotations
Aspect: biological process
Evidence codes: IEA electronic annotation

Genes annotated directly (1):
- A0A8V0YSP1: involved in, IEA

Further genes annotated to more specific terms (1):
FDPS

GO term: geranyl diphosphate metabolic process
The chemical reactions and pathways involving geranyl diphosphate, the universal precursor of the monoterpenes.
Identifier: GO:0033383
Synonyms: geranyl diphosphate metabolism; geranyldiphosphate metabolic process
Parent terms: is a phospholipid metabolic process; is a terpenoid metabolic process
Child terms with annotated genes: geranyl diphosphate biosynthetic process (1)
